Organism: Homo sapiens
Source: ChIP-Atlas target genes
Method: ChIP-seq peaks within 1 kb of the transcription start site, averaged over public experiments; at most 1,000 genes are listed

Genes ranked by mean peak score (1000):
KMT5B, RPS7, CSNK1D, RABEP1, DDX39B, RPL35, ARPC5L, UBE2I, RPL13, CCT7, RNPS1, BRWD1, ZKSCAN2, RPS15, SNRPB, RPS3, CALM2, RPL8, GABPB1, RGPD2, RGPD1, RPL5, RPL7A, MED22, MTRNR2L2,
RPL9, LIAS, PCBP2, RPL27, ATAD2, MTRNR2L8, MTRNR2L9, IL15RA, RPL29, PHIP, IL1RN, RPS2, RPS3A, SH3PXD2A, RPS10-NUDT3, RPS10, CSNK1E, RPL6, PUM1, PRRC2B, KMT2D, SMAD5, RPS15A, PLCG1, TMEM18,
LRP6, COMMD1, CCT4, RPL37A, VPS52, RPS18, C10orf143, CDC27, RPS14, LDLR, NPEPL1, RACK1, RPL36, RNF220, RPL35A, DRC9, TLK2, USP39, C2orf68, MTRNR2L10, USP17L5, USP17L30, USP17L29, USP17L28, USP17L27,
USP17L26, USP17L25, USP17L24, RPL38, PSMD6, RPL32, ATXN7L3B, SLC39A9, ERH, ARPP19, ADH1A, INO80D, CNIH1, SPRED1, POLR2D, MTRNR2L6, RPL7, ZBED8, CYP51A1, CRADD, SF3B3, COG4, PRRC2A, UBC, CCNG2,
KMT2A, GNB2, POLR1D, LNX2, RDH10, HECTD1, EIF4H, ITSN1, CRYZL1, RPL31, GLO1, MCM7, AP4M1, NOTCH2NLB, FABP5, RPL11, EEF1A1, KDM3A, EIF4G3, KLHL9, NOTCH2, KDM3B, ILF3, ZNF207, FAM133B,
ACSS3, RPL17-C18orf32, RPL17, TFAP4, BAZ1B, NOTCH2NLA, MTRNR2L1, BANP, EIF4A2, PSMA1, TSC1, GFI1B, AP1G1, RPL10A, RPL3, EIF2D, NOTCH2NLC, RCOR1, CLTC, UBAP2L, LTAP1, RTEL1, TUBD1, RPS6KB1, RPS24,
ZMYND8, UBE2D2, TBCA, SPHK2, RPL18, FEM1B, SOX6, C11orf58, CREBZF, MAP2K2, SDHAF2, CPSF7, ANKRD40, CNBP, PPM1D, NSUN6, ARL5B, E2F3, RWDD1, ZNF217, TCF3, SNRNP70, EIF4G1, TMEM115, TRAM2,
ZDHHC22, MMD, GTF2IRD2B, PSMC1, POLR2J3, ARFGEF2, USP47, NRF1, RMDN1, CPNE3, ZNF460, API5, GABPB2, DSE, UNK, INTS2, AJUBA, PRCC, DMTN, RPS6, PNN, KDM8, DDX59, RPL37, REEP3,
JMJD1C, ZNF783, SMARCE1, EEF2, OAZ2, IREB2, BRPF1, RPL15, PARD6B, NKIRAS1, ZNF621, APPBP2, UBTD2, AP4E1, H6PD, UBE2Q1, RPL12, LRSAM1, RPL24, ZCCHC14, MRPL48, MAPK6, ANKRD52, VCP, HIPK1,
PRR20E, PRR20D, PRR20C, PRR20B, PRR20A, C8A, SAYSD1, NCOA4, SRSF10, GSK3A, SLC30A5, CUL5, ZMYND11, GRK6, SCYL1, RHBDD2, THAP5, DNAJB9, ZNF543, LARP1B, TBX2, ATP6V1G1, MLH3, STX16, NUP58,
AFF4, BRIP1, NSMAF, SPPL2A, TPR, RPS8, ODR4, TRDMT1, TOR1A, PRAME, BAGE4, BAGE3, BAGE, ZBTB38, E2F4, CCDC88A, SRRT, TRIM52, DHX30, MSH6, LOC100289561, KHDC4, COPB2, PFDN4, FAM227B,
DTWD1, NDFIP1, ATXN7, DDHD2, SETD1A, RFWD3, NFE2L1, UPF1, ARIH1, PPP5D1P, CALM3, UQCRFS1, JTB, BCAS4, ZMYM4, TTC8, CTNNA1, UBE2L3, TSPYL4, ELK4, DICER1, ZNF410, CPSF6, TARDBP, MRPS2,
PIERCE1, VRK2, KIN, CCNI, ATP5F1C, TRRAP, AP3M1, ADK, TSPAN10, NPLOC4, EEF1G, USP17L15, EMC8, DPP3, COX4I1, ZC3H6, PSMD12, GNB5, LYSET, MOAP1, MED4, DYNC2H1, SCOC, PRPF39, FNBP4,
RIMOC1, OSBPL2, NRBP1, ADD1, PRTG, F11, CIZ1, BTF3, POM121, PSMD3, MYO5A, PHF3, MED30, MTHFD1, GBA1, FHIP2A, SNX19, RBM14-RBM4, RBM14, MOB1A, CRTC2, CHCHD3, TBP, AARS2, NRDE2,
THEM6, DNM1L, NACA, NR2F6, ESD, IFT74, ZFAND2A, RNF139, DENND2C, THOC7, RPL27A, ZWILCH, UBE2J1, RPL4, MTRNR2L3, LUC7L3, SKP1, NBN, UQCRH, TMEM138, PEAK1, LRRC41, JAML, HMG20A, CYB561A3,
ZNF518A, TOP2B, STK3, PHLPP2, DSTYK, FUT4, CSTF1, AURKA, RPS26, RDH11, AP3D1, TMEM214, NSD1, SPRYD3, REXO4, RAD23B, TSLIG1, RBBP4, FZD6, FOXK2, CBLL1, ATXN10, ZNF280D, ZNF302, USP32,
NPM1, CLPX, AZIN1, RNF130, DDX42, CCDC47, ZNF571, ZNF540, ZC3H11A, SURF4, PDXDC1, SACM1L, TEX14, SEMA4D, RAD51C, LTV1, NT5C3A, TRPM7, RPL34, GLG1, NPEPPS, GNAS, PSMA3, MDM4, BNIP3,
IAH1, HSD17B12, PPP2R2A, DHRS4, LEMD2, SELENOT, PTPN1, HARBI1, ATG13, RIPK2, CASD1, RC3H1, FBXW4, WWP1, CD276, PRPF6, LSM14A, USPL1, USP36, HMGB1, IST1, EXOSC6, SUGP1, RBM17, MAU2,
CCNT1, AKIRIN2, PIK3CB, CXXC1, ZNF335, USP37, CNOT9, ZNF606, ZBTB7A, ZSWIM8, TSLIG3B, WWOX, PSMD14, NUDCD3, HUS1, POMZP3, TMEM183A, ATAD1, ENDOV, RFC2, OLA1, C2orf42, ZNF346, ZNF213, NDUFC2-KCTD14,
NDUFC2, DMXL2, TCERG1, PSMC2, LSM5, H3-3B, AVL9, WWTR1, CDK13, LRRC37A3, ZNF319, WDR45B, USB1, SCAF8, TNIP2, RBAK-RBAKDN, RBAK, MYL12B, ATXN2, SKA2, PRR11, POFUT1, PLAGL2, LONP2, EID2,
ABCC11, UFSP1, ZSCAN32, ZNF22, ZNF174, CDC50B, PACS2, BRF1, RNF14, PPP1R3E, PAIP1, ARPC1A, ZBTB45, DEFB132, MDM2, ATOSA, TRIP12, RPL21, RBBP6, FBXO36, EEF1AKMT1, UBE2M, RNF169, SYPL1, ZC3H14,
R3HDM2, SCLY, MAP2K4, ZNF706, SLC2A2, LOC100287896, LIPT2, MARCHF5, E4F1, DENR, CPEB3, RAP1GDS1, CERS2, UCHL5, RO60, RALGAPA1, ANKRD39, ZNF282, EDF1, SRSF11, RPL23, TMEM68, TGS1, GTF2I, VHL,
KHNYN, FBXO38, EAPP, CBLN3, TBC1D5, HSPA9, FAM86B1, YBEY, SCAND1, PFN2, MCM3AP, SIMC1, PPM1A, MCM3, GOLGB1, TXNRD3, RBM48, PEX1, XRCC2, ZSCAN25, ZNF718, UVRAG, PHC3, LPIN1, ZNF322,
PSMD7, NUDT15, ZNF595, ZNF12, TRIM33, SETD2, NAA20, EIF5, STARD7, NAA25, MAML1, ARL2BP, OAT, TMEM64, RNFT1, VPS4A, HNRNPA0, FAM91A1, SNX16, PCNX4, HNF4G, XPC, LSM3, ANKRD36C, UNC50,
TERF2IP, DYNLT2, KARS1, EXOC5, ERMARD, COA5, AP5M1, USP14, ORC4, MBD5, HINT1, MBTPS1, COX14, MOB4, KCMF1, SUCLG1, KIAA1191, FKBP9, TCF25, MAN1A2, KPNA2, DPY19L4, CLCN7, ZFHX2, RAC1,
INPPL1, DIS3L, ANP32B, ZNF326, SH3PXD2B, GMFB, ZDHHC24, RBL1, DTD2, CANX, ACTN3, ELF2, SMARCD2, FKBP3, CCNL1, USP3, ELAVL1, RNF6, KAT6A, RPS23, PHKG1, MTDH, CNOT2, ATP6AP1L, TTC32,
SYS1, IRF3, ELOB, DNAJC30, BUD23, BCL2L12, BCL2L1, SNX4, SLX1B, SLX1A, PHF21A, CRKL, BOLA2B, BOLA2, APOB, ZC3H13, SNX17, RPL41, RC3H2, PDCD7, EIF2B4, ST6GALNAC6, NCOA3, MAP3K2, H2BC4,
H2AC6, ACTR10, B3GALNT1, ZNF84, TIGD5, RUSF1, NDUFAB1, MYL5, EEF1D, ATP5ME, TM9SF3, DLD, CUTA, RPL30, PSMB1, CHD1L, ABR, USP8, DDX6, SLBP, H2AC19, H2AC18, EID2B, GDI2, CUL1,
ZNF652, SMURF2, SEPHS1, MACROH2A1, FUBP3, BLOC1S4, LIMS1, FGFR2, ZNF32, TAF4, POLR3E, ATP5MC3, NSD2, NAE1, NUCKS1, C7orf25, RCN2, PKD1, RELA, PRKAR1A, H3C2, H2AX, DDX19B, AARS1, URGCP-MRPS24,
URGCP, TRMT2A, SH3YL1, RANBP1, NR1D2, LMNB1, ACP1, ZC3H7A, UBA2, STAU1, LEO1, DNAAF3, ZNF592, ZKSCAN8, RIF1, NAMPT, DMTF1, TESK1, QSER1, MARCHF7, CAMSAP2, TMEM65, RPL28, NHLRC2, DCLRE1A,
CAND1, TACO1, SIRT6, PSMC6, GTF3C5, ANKRD24, TENT2, RDH14, NAA30, SLC25A46, PANK3, MTF2, PIGQ, ZNF181, RNF4, PON2, NUDT19, CAPNS1, TRIM37, MKLN1, CHD6, BET1, ILKAP, CTDSP2, RUFY1,
NAP1L1, KATNBL1, ZNF136, UNC119, PDE4DIP, PCNP, SLC25A36, NSMCE4A, NIPSNAP2, AGO2, CRTC3, TTC6, KDELR1, FOXA1, CRPPA, SRXN1, SPG7, NTAQ1, HNRNPUL1, FRS2, UIMC1, PSMC3, ERLIN2, EIF2S1, ATP6V1D,
ZNF654, RAPGEF1, L2HGDH, EDEM1, DMAC2L, CGGBP1, TMOD3, SLC22A5, PAN3, SENP6, LARP4B, ZNF425, ZNF407, ZNF398, TAOK1, RPTOR, PTP4A1, POM121C, ITPRIPL2, HSF2, ATP7B, ALG11, PRDM4, MTREX, FBXW11,
DYDC2, DHX29, C8orf76, BOLA2-SMG1P6, TWSG1, PSKH1, IFT88, TMED8, SAMD15, GRSF1, YWHAG, SLC29A1, LRP11, GOSR2, GHITM, TBL2, TATDN2, LUC7L, SARS2, RAB22A, PUM2, NFKBIA, MRPS12, INKA2, FOS,
ECPAS, DDX20, BOD1, PEX2, PEBP1, MRTFB, CKAP5, ZC3H4, VTI1B, SOCS6, RXYLT1, PRELID3A, FAXC, DDX17, STRADA, RNF103, CREBRF, TMEM131, SRI, SLC9A8, PYURF, PIGY, HERC3, GRINA, AMBP,
TTC31, KATNIP, GTF3C1, ZNF624, PDS5A, ACYP2, VPS36, USP10, SMARCA5, NBPF11, DIP2C, PHYKPL, B4GALT7, SCYL3, TTC39C, RAN, NUDCD2, NDUFV2, HMMR, ZNF451, MAPKAPK5, MAP4K5, LSM6, DCUN1D1, ATL1,
SMNDC1, TOP1, TKFC, RBM25, DDB1, HSPA4, FAM193A, CCSER2, CAPN7, ZNF7, YWHAE, ANKLE2, VDAC2, NPDC1, LATS1, WTAP, WHAMM, WAC, SOD2, OSGIN2, DCAF10, C19orf12, ZFP30, VDAC1, SLK,
H2BC21, H2AC20, BRD1, RANBP17, AKAP9, TSPYL1, TMEM127, TARS3, SCUBE3, RASA2, FAR1, CIAO1, CCDC59, ATP5MG, POP7, KIAA1586, DEK, CCDC149, ZBTB37, WRN, TMEM8B, RBM12, PURG, FAM221B, CPNE1,
C4orf36, BCAP29, ZNF91, VPS13B, UBE2V1, STX18, SQSTM1, RAB2A, NCOA7, METTL9, HMGN1, GSKIP, ATG2B, TSPYL5, SPINDOC, KLC2, ADPRS, UBXN7, TRIM24, SMARCA4, SETX, KRT36, H1-4, EIF3A, CEP85L,
CCDC50, BTG1, PPP2R3A, DPH1, ZC3H7B, RFC1, RANGAP1, KBTBD2, BRD4, TMED10, TADA1, KTN1, BZW1, AXIN1, ANKRD36, UBFD1, SKA3, POGK, MRPL57, HNRNPH1, EARS2, DGCR8, CEP112, RAB18, NSD3

Factor: KAT2B (lysine acetyltransferase 2B)
